Organism: Rattus norvegicus
Source: miEAA, miRWalk GO mature

microRNAs (1):
rno-miR-1-3p

microRNA set: GO0032755 positive regulation of interleukin 6 production
